Organism: Homo sapiens
Source: DisGeNET, all sources
Class: Mental or Behavioral Dysfunction

Score below 0.1, mostly text-mined (11):
ADH1B, ALDH2, BDNF, DRD2, DRD3, GABRG2, GAD1, HTR1B, WASF1, CCAR1, TRAM1L1

Disease: Alcohol abuse or dependence
UMLS: C3699402
